# respiratory growth: increased (copper(II) sulfate)

Organism: Saccharomyces cerevisiae S288C
Source: Saccharomyces Genome Database phenotype annotations

Genes whose perturbation gives this phenotype (98):
- YPR123C: null, homozygous diploid, systematic mutation set, YPE (non-fermentable carbon source) PMID:24708151
- YDR269C: null, homozygous diploid, systematic mutation set, YPE (non-fermentable carbon source) PMID:24708151
- STV1 (H(+)-transporting V0 sector ATPase subunit a): null, homozygous diploid, systematic mutation set, YPE (non-fermentable carbon source) PMID:24708151
- IRS4 (Irs4p): null, homozygous diploid, systematic mutation set, YPE (non-fermentable carbon source) PMID:24708151
- ADA2 (chromatin-binding transcription regulator ADA2): null, homozygous diploid, systematic mutation set, YPE (non-fermentable carbon source) PMID:24708151
- MZM1 (Mzm1p): null, homozygous diploid, systematic mutation set, YPE (non-fermentable carbon source) PMID:24708151
- SPT8 (SAGA complex subunit SPT8): null, homozygous diploid, systematic mutation set, YPE (non-fermentable carbon source) PMID:24708151
- APS1 (Aps1p): null, homozygous diploid, systematic mutation set, YPE (non-fermentable carbon source) PMID:24708151
- ARL1 (Arf family GTPase ARL1): null, homozygous diploid, systematic mutation set, YPE (non-fermentable carbon source) PMID:24708151
- VMA13 (H(+)-transporting V1 sector ATPase subunit H): null, homozygous diploid, systematic mutation set, YPE (non-fermentable carbon source) PMID:24708151
- VMA16 (H(+)-transporting V0 sector ATPase subunit c''): null, homozygous diploid, systematic mutation set, YPE (non-fermentable carbon source) PMID:24708151
- APL6 (AP-3 complex subunit beta): null, homozygous diploid, systematic mutation set, YPE (non-fermentable carbon source) PMID:24708151
- YPL261C (uncharacterized protein): null, homozygous diploid, systematic mutation set, YPE (non-fermentable carbon source) PMID:24708151
- YPT6 (Rab family GTPase YPT6): null, homozygous diploid, systematic mutation set, YPE (non-fermentable carbon source) PMID:24708151
- VMA7 (H(+)-transporting V1 sector ATPase subunit F): null, homozygous diploid, systematic mutation set, YPE (non-fermentable carbon source) PMID:24708151
- OPI3 (bifunctional phosphatidyl-N-methylethanolamine N-methyltransferase/phosphatidyl-N-dimethylethanolamine N-methyltransferase): null, homozygous diploid, systematic mutation set, YPE (non-fermentable carbon source) PMID:24708151
- VPS3 (CORVET complex subunit VPS3): null, homozygous diploid, systematic mutation set, YPE (non-fermentable carbon source) PMID:24708151
- VMA3 (H(+)-transporting V0 sector ATPase subunit c): null, homozygous diploid, systematic mutation set, YPE (non-fermentable carbon source) PMID:24708151
- VPH2 (Vph2p): null, homozygous diploid, systematic mutation set, YPE (non-fermentable carbon source) PMID:24708151
- RAV1 (Rav1p): null, homozygous diploid, systematic mutation set, YPE (non-fermentable carbon source) PMID:24708151
- VMA2 (H(+)-transporting V1 sector ATPase subunit B): null, homozygous diploid, systematic mutation set, YPE (non-fermentable carbon source) PMID:24708151
- HAP3 (Hap3p): null, homozygous diploid, systematic mutation set, YPE (non-fermentable carbon source) PMID:24708151
- OPI1 (transcriptional regulator OPI1): null, homozygous diploid, systematic mutation set, YPE (non-fermentable carbon source) PMID:24708151
- VPS33 (tethering complex ATP-binding subunit VPS33): null, homozygous diploid, systematic mutation set, YPE (non-fermentable carbon source) PMID:24708151
- RPL42B (60S ribosomal protein eL42 RPL42B): null, homozygous diploid, systematic mutation set, YPE (non-fermentable carbon source) PMID:24708151
- VMA11 (H(+)-transporting V0 sector ATPase subunit c'): null, homozygous diploid, systematic mutation set, YPE (non-fermentable carbon source) PMID:24708151
- COG8 (Golgi transport complex subunit COG8): null, homozygous diploid, systematic mutation set, YPE (non-fermentable carbon source) PMID:24708151
- VPS63 (Vps63p): null, homozygous diploid, systematic mutation set, YPE (non-fermentable carbon source) PMID:24708151
- VPS61 (Dubious open reading frame; unlikely to encode a functional protein, based on available experimental and comparative sequence data; not conserved in closely related Saccharomyces species; 4% of ORF overlaps the verified gene RGP1; deletion causes a vacuolar protein sorting defect): null, homozygous diploid, systematic mutation set, YPE (non-fermentable carbon source) PMID:24708151
- RGP1 (Rgp1p): null, homozygous diploid, systematic mutation set, YPE (non-fermentable carbon source) PMID:24708151
- YDR509W: null, homozygous diploid, systematic mutation set, YPE (non-fermentable carbon source) PMID:24708151
- ERG24 (delta(14)-sterol reductase): null, homozygous diploid, systematic mutation set, YPE (non-fermentable carbon source) PMID:24708151
- RAV2 (Rav2p): null, homozygous diploid, systematic mutation set, YPE (non-fermentable carbon source) PMID:24708151
- RIM13 (Rim13p): null, homozygous diploid, systematic mutation set, YPE (non-fermentable carbon source) PMID:24708151
- ARL3 (Arf family GTPase ARL3): null, homozygous diploid, systematic mutation set, YPE (non-fermentable carbon source) PMID:24708151
- COG1 (Golgi transport complex subunit COG1): null, homozygous diploid, systematic mutation set, YPE (non-fermentable carbon source) PMID:24708151
- COG5 (Golgi transport complex subunit COG5): null, homozygous diploid, systematic mutation set, YPE (non-fermentable carbon source) PMID:24708151
- RIC1 (Ric1p): null, homozygous diploid, systematic mutation set, YPE (non-fermentable carbon source) PMID:24708151
- GAL11 (Gal11p): null, homozygous diploid, systematic mutation set, YPE (non-fermentable carbon source) PMID:24708151
- MAK3 (peptide alpha-N-acetyltransferase MAK3): null, homozygous diploid, systematic mutation set, YPE (non-fermentable carbon source) PMID:24708151
- IRC4 (Irc4p): null, homozygous diploid, systematic mutation set, YPE (non-fermentable carbon source) PMID:24708151
- APL2 (Apl2p): null, homozygous diploid, systematic mutation set, YPE (non-fermentable carbon source) PMID:24708151
- PGD1 (Pgd1p): null, homozygous diploid, systematic mutation set, YPE (non-fermentable carbon source) PMID:24708151
- COA4 (Coa4p): null, homozygous diploid, systematic mutation set, YPE (non-fermentable carbon source) PMID:24708151
- PHO86 (Pho86p): null, homozygous diploid, systematic mutation set, YPE (non-fermentable carbon source) PMID:24708151
- VPS52 (Vps52p): null, homozygous diploid, systematic mutation set, YPE (non-fermentable carbon source) PMID:24708151
- MDM31 (Mdm31p): null, homozygous diploid, systematic mutation set, YPE (non-fermentable carbon source) PMID:24708151
- APS3 (Aps3p): null, homozygous diploid, systematic mutation set, YPE (non-fermentable carbon source) PMID:24708151
- IKI1 (Elongator subunit IKI1): null, homozygous diploid, systematic mutation set, YPE (non-fermentable carbon source) PMID:24708151
- MGA2 (Mga2p): null, homozygous diploid, systematic mutation set, YPE (non-fermentable carbon source) PMID:24708151
- VMA1 (H(+)-transporting V1 sector ATPase subunit A): null, homozygous diploid, systematic mutation set, YPE (non-fermentable carbon source) PMID:24708151
- APM3 (Apm3p): null, homozygous diploid, systematic mutation set, YPE (non-fermentable carbon source) PMID:24708151
- ASC1 (40S ribosomal protein RACK1 ASC1): null, homozygous diploid, systematic mutation set, YPE (non-fermentable carbon source) PMID:24708151
- YDR271C: null, homozygous diploid, systematic mutation set, YPE (non-fermentable carbon source) PMID:24708151
- AFT1 (DNA-binding transcription factor AFT1): null, homozygous diploid, systematic mutation set, YPE (non-fermentable carbon source) PMID:24708151
- VAM6 (Vam6p): null, homozygous diploid, systematic mutation set, YPE (non-fermentable carbon source) PMID:24708151
- VMA21 (Vma21p): null, homozygous diploid, systematic mutation set, YPE (non-fermentable carbon source) PMID:24708151
- MAK10 (Mak10p): null, homozygous diploid, systematic mutation set, YPE (non-fermentable carbon source) PMID:24708151
- YDR455C: null, homozygous diploid, systematic mutation set, YPE (non-fermentable carbon source) PMID:24708151
- YMR245W: null, homozygous diploid, systematic mutation set, YPE (non-fermentable carbon source) PMID:24708151
- APM1 (Apm1p): null, homozygous diploid, systematic mutation set, YPE (non-fermentable carbon source) PMID:24708151
- CTF8 (Ctf8p): null, homozygous diploid, systematic mutation set, YPE (non-fermentable carbon source) PMID:24708151
- CDC50 (aminophospholipid translocase regulatory protein CDC50): null, homozygous diploid, systematic mutation set, YPE (non-fermentable carbon source) PMID:24708151
- GAL80 (transcription regulator GAL80): null, homozygous diploid, systematic mutation set, YPE (non-fermentable carbon source) PMID:24708151
- VMA6 (H(+)-transporting V0 sector ATPase subunit d): null, homozygous diploid, systematic mutation set, YPE (non-fermentable carbon source) PMID:24708151
- YDR203W: null, homozygous diploid, systematic mutation set, YPE (non-fermentable carbon source) PMID:24708151
- PKR1 (Pkr1p): null, homozygous diploid, systematic mutation set, YPE (non-fermentable carbon source) PMID:24708151
- SRB5 (Srb5p): null, homozygous diploid, systematic mutation set, YPE (non-fermentable carbon source) PMID:24708151
- NGG1 (histone acetyltransferase NGG1): null, homozygous diploid, systematic mutation set, YPE (non-fermentable carbon source) PMID:24708151
- CTR1 (high-affinity Cu transporter CTR1): null, homozygous diploid, systematic mutation set, YPE (non-fermentable carbon source) PMID:24708151
- PEP3 (tethering complex subunit PEP3): null, homozygous diploid, systematic mutation set, YPE (non-fermentable carbon source) PMID:24708151
- GCN5 (histone acetyltransferase GCN5): null, homozygous diploid, systematic mutation set, YPE (non-fermentable carbon source) PMID:24708151
- HPR1 (Hpr1p): null, homozygous diploid, systematic mutation set, YPE (non-fermentable carbon source) PMID:24708151
- COG7 (Golgi transport complex subunit COG7): null, homozygous diploid, systematic mutation set, YPE (non-fermentable carbon source) PMID:24708151
- RGA1 (GTPase-activating protein RGA1): null, homozygous diploid, systematic mutation set, YPE (non-fermentable carbon source) PMID:24708151
- RIM8 (Rim8p): null, homozygous diploid, systematic mutation set, YPE (non-fermentable carbon source) PMID:24708151
- APL5 (Apl5p): null, homozygous diploid, systematic mutation set, YPE (non-fermentable carbon source) PMID:24708151
- RCY1 (Rcy1p): null, homozygous diploid, systematic mutation set, YPE (non-fermentable carbon source) PMID:24708151
- VMA4 (H(+)-transporting V1 sector ATPase subunit E): null, homozygous diploid, systematic mutation set, YPE (non-fermentable carbon source) PMID:24708151
- SYS1 (Sys1p): null, homozygous diploid, systematic mutation set, YPE (non-fermentable carbon source) PMID:24708151
- YPT31 (Rab family GTPase YPT31): null, homozygous diploid, systematic mutation set, YPE (non-fermentable carbon source) PMID:24708151
- MAC1 (Mac1p): null, homozygous diploid, systematic mutation set, YPE (non-fermentable carbon source) PMID:24708151
- COX12 (cytochrome c oxidase subunit VIb): null, homozygous diploid, systematic mutation set, YPE (non-fermentable carbon source) PMID:24708151
- IWR1 (Iwr1p): null, homozygous diploid, systematic mutation set, YPE (non-fermentable carbon source) PMID:24708151
- ADK1 (adenylate kinase ADK1): null, homozygous diploid, systematic mutation set, YPE (non-fermentable carbon source) PMID:24708151
- SRB2 (Srb2p): null, homozygous diploid, systematic mutation set, YPE (non-fermentable carbon source) PMID:24708151
- DHH1 (DExD/H-box ATP-dependent RNA helicase DHH1): null, homozygous diploid, systematic mutation set, YPE (non-fermentable carbon source) PMID:24708151
- COG6 (Golgi transport complex subunit COG6): null, homozygous diploid, systematic mutation set, YPE (non-fermentable carbon source) PMID:24708151
- QCR9 (ubiquinol--cytochrome-c reductase subunit 9): null, homozygous diploid, systematic mutation set, YPE (non-fermentable carbon source) PMID:24708151
- SNF8 (ESCRT-II subunit protein SNF8): null, homozygous diploid, systematic mutation set, YPE (non-fermentable carbon source) PMID:24708151
- NHX1 (bifunctional K:H/Na:H antiporter NHX1): null, homozygous diploid, systematic mutation set, YPE (non-fermentable carbon source) PMID:24708151
- GEF1 (Gef1p): null, homozygous diploid, systematic mutation set, YPE (non-fermentable carbon source) PMID:24708151
- VPS20 (ESCRT-III subunit protein VPS20): null, homozygous diploid, systematic mutation set, YPE (non-fermentable carbon source) PMID:24708151
- YPR050C: null, homozygous diploid, systematic mutation set, YPE (non-fermentable carbon source) PMID:24708151
- VPS53 (Vps53p): null, homozygous diploid, systematic mutation set, YPE (non-fermentable carbon source) PMID:24708151
- CCC2 (Cu(2+)-transporting P-type ATPase CCC2): null, homozygous diploid, systematic mutation set, YPE (non-fermentable carbon source) PMID:24708151
- HFA1 (acetyl-CoA carboxylase HFA1): null, homozygous diploid, systematic mutation set, YPE (non-fermentable carbon source) PMID:24708151
- ATX1 (copper metallochaperone ATX1): null, homozygous diploid, systematic mutation set, YPE (non-fermentable carbon source) PMID:24708151

Parent terms: is a respiratory growth: increased
